Organism: Homo sapiens
Source: Harmonizome dataset HMDB Metabolites of Enzymes
Set type: metabolite
Association: protein-metabolite associations by manual literature curation
Measurement: association by literature curation

Genes (81):
- PIK3CG (phosphatidylinositol-4,5-bisphosphate 3-kinase catalytic subunit gamma)
- PITPNC1 (phosphatidylinositol transfer protein cytoplasmic 1)
- PIP4P1 (phosphatidylinositol-4,5-bisphosphate 4-phosphatase 1)
- PLSCR1 (phospholipid scramblase 1)
- PREX1 (phosphatidylinositol-3,4,5-trisphosphate dependent Rac exchange factor 1)
- ATP9A (ATPase phospholipid transporting 9A)
- PIK3CA (phosphatidylinositol-4,5-bisphosphate 3-kinase catalytic subunit alpha)
- PLTP (phospholipid transfer protein)
- PIGN (phosphatidylinositol glycan anchor biosynthesis class N)
- PIGG (phosphatidylinositol glycan anchor biosynthesis class G (EMM blood group))
- ASAP1 (ArfGAP with SH3 domain, ankyrin repeat and PH domain 1)
- PIGA (phosphatidylinositol glycan anchor biosynthesis class A)
- PITPNB (phosphatidylinositol transfer protein beta)
- PLCB2 (phospholipase C beta 2)
- PITPNM1 (phosphatidylinositol transfer protein membrane associated 1)
- PIGT (phosphatidylinositol glycan anchor biosynthesis class T)
- PITPNM2 (phosphatidylinositol transfer protein membrane associated 2)
- ATP8B3 (ATPase phospholipid transporting 8B3)
- PLCB3 (phospholipase C beta 3)
- INPP5D (inositol polyphosphate-5-phosphatase D)
- PIGO (phosphatidylinositol glycan anchor biosynthesis class O)
- PLCXD1 (phosphatidylinositol specific phospholipase C X domain containing 1)
- CNGA4 (cyclic nucleotide gated channel subunit alpha 4)
- PITPNM3 (PITPNM family member 3)
- ATP8B1 (ATPase phospholipid transporting 8B1)
- PIGV (phosphatidylinositol glycan anchor biosynthesis class V)
- PIGL (phosphatidylinositol glycan anchor biosynthesis class L)
- PLSCR5 (phospholipid scramblase family member 5)
- ATP11C (ATPase phospholipid transporting 11C (ATP11C blood group))
- PLCH1 (phospholipase C eta 1)
- PLCH2 (phospholipase C eta 2)
- ATP11A (ATPase phospholipid transporting 11A)
- PLSCR4 (phospholipid scramblase 4)
- PLCD3 (phospholipase C delta 3)
- PLCZ1 (phospholipase C zeta 1)
- PIK3C3 (phosphatidylinositol 3-kinase catalytic subunit type 3)
- PIGX (phosphatidylinositol glycan anchor biosynthesis class X)
- PLEKHA8 (pleckstrin homology domain containing A8)
- PIGQ (phosphatidylinositol glycan anchor biosynthesis class Q)
- PIGB (phosphatidylinositol glycan anchor biosynthesis class B)
- PIP4P2 (phosphatidylinositol-4,5-bisphosphate 4-phosphatase 2)
- PTEN (phosphatase and tensin homolog)
- PIGW (phosphatidylinositol glycan anchor biosynthesis class W)
- PLCXD3 (phosphatidylinositol specific phospholipase C X domain containing 3)
- PIGM (phosphatidylinositol glycan anchor biosynthesis class M)
- PIGY (phosphatidylinositol glycan anchor biosynthesis class Y)
- PITPNA (phosphatidylinositol transfer protein alpha)
- PIGF (phosphatidylinositol glycan anchor biosynthesis class F)
- PLCD4 (phospholipase C delta 4)
- ATP10A (ATPase phospholipid transporting 10A (putative))
- PISD (phosphatidylserine decarboxylase)
- PLCXD2 (phosphatidylinositol specific phospholipase C X domain containing 2)
- PLSCR2 (phospholipid scramblase 2)
- ATP8A1 (ATPase phospholipid transporting 8A1)
- PLA1A (phospholipase A1 member A)
- ATP8B4 (ATPase phospholipid transporting 8B4 (putative))
- ACAP1 (ArfGAP with coiled-coil, ankyrin repeat and PH domains 1)
- PIGC (phosphatidylinositol glycan anchor biosynthesis class C)
- INPPL1 (inositol polyphosphate phosphatase like 1)
- PLCD1 (phospholipase C delta 1)
- PLCE1 (phospholipase C epsilon 1)
- PIGU (phosphatidylinositol glycan anchor biosynthesis class U)
- PLSCR3 (phospholipid scramblase 3)
- PTDSS1 (phosphatidylserine synthase 1)
- ATP10B (ATPase phospholipid transporting 10B (putative))
- PIGS (phosphatidylinositol glycan anchor biosynthesis class S)
- ATP10D (ATPase phospholipid transporting 10D (putative))
- PIGH (phosphatidylinositol glycan anchor biosynthesis class H)
- ATP11B (ATPase phospholipid transporting 11B (putative))
- PIGZ (phosphatidylinositol glycan anchor biosynthesis class Z (Gwada blood group))
- PLCG1 (phospholipase C gamma 1)
- TPTE2 (transmembrane phosphoinositide 3-phosphatase and tensin homolog 2)
- ATP8A2 (ATPase phospholipid transporting 8A2)
- PIK3CD (phosphatidylinositol-4,5-bisphosphate 3-kinase catalytic subunit delta)
- PLCB1 (phospholipase C beta 1)
- PIK3CB (phosphatidylinositol-4,5-bisphosphate 3-kinase catalytic subunit beta)
- PLCG2 (phospholipase C gamma 2)
- PLCB4 (phospholipase C beta 4)
- CAVIN2 (caveolae associated protein 2)
- ATP8B2 (ATPase phospholipid transporting 8B2)
- PTDSS2 (phosphatidylserine synthase 2)

Gene set: PIP3(18:2(9Z,12Z)/20:1(11Z))
Link: http://www.hmdb.ca/metabolites/HMDB10162
